# positive regulation of exocytosis

Organism: Homo sapiens
Source: Harmonizome dataset GO Biological Process Annotations 2025
Set type: biological process
Association: gene-biological process associations from curated gene annotations
Measurement: association by literature curation

Any process that activates or increases the frequency, rate or extent of exocytosis. (Gene Ontology, GO_0045921)

Genes (39):
RUFY4, SDC4, RAB2B, SNCA, SDC1, RAB15, RAB5A, CADPS2, FGB, HGS, RAB27B, S100A10, STXBP5, VPS4A, ATP13A2, EXPH5, IFNG, VPS4B, FGA, RAB3D, RAB3A, SYTL4, RAB7A, SMPD3, CHMP2A,
UNC13D, PDCD6IP, FGG, SDCBP, TSG101, RAB27A, CLASP2, RAB9A, CFTR, CADPS, ANXA2, STAM, CLASP1, SNF8

Link: http://amigo.geneontology.org/amigo/term/GO:0045921
